# histone H2AK5 acetyltransferase activity

Organism: Homo sapiens
Source: Gene Ontology annotations
Aspect: molecular function
Evidence codes: IDA direct assay

Catalysis of the reaction: acetyl-CoA + histone H2A L-lysine (position 5) = CoA + histone H2A N6-acetyl-L-lysine (position 5).

Genes annotated directly (1):
- KAT5 (lysine acetyltransferase 5): enables, IDA (has input H2AX) PMID:26438602

Identifier: GO:0043999
Synonyms: histone acetylase activity (H2A-K5 specific); histone acetyltransferase activity (H2A-K5 specific); histone H2A-K5 acetyltransferase activity; histone lysine N-acetyltransferase activity (H2A-K5 specific)
Parent terms: is a histone H2A acetyltransferase activity
